TET1 21490601 CHIPSEQ MESC MOUSE
Mus musculus (genes given as human orthologs), ChEA3, literature ChIP-seq library

Content: genes bound by the factor in one published ChIP-seq study

Putative targets (1748):
LY6H, ABCC3, DRD5, GNA15, LAYN, STON1, TBX21, PRCP, SPHK1, POLR3F, KCP, TTC9, CDKN1A, CASZ1, NDC1, EFNA4, CAV2, PSMD13, ADAM11, IGSF9, ABHD11, ALS2, APP, REEP2, ABCG1,
UBE2G1, PIPOX, GPN3, GLDN, RSBN1, ZFP82, CYFIP2, RINT1, RAB2A, SOWAHB, POLH, ROBO1, TPPP3, SLC7A6OS, CEBPA, VASP, GPR83, ERC2, NCAM1, FLCN, COMP, SF3A1, NUP50, PPAT, ANKRD37,
SEC24D, BDKRB2, NDUFC2, C1QL4, UCP1, TRIM62, ADORA2B, GADD45G, TOP3A, NECTIN2, NEDD8, MAP4K2, TTC24, TMC6, ZFP62, PET117, TGIF1, HCRTR1, TMCC2, NFE2L1, XPO5, MGAT4B, RNFT2, MINDY2, BTBD9,
MTAP, HK1, SDF2L1, ATG4B, NRARP, MEF2A, PLEKHM3, TMEM178A, LEPR, ABHD6, DDX55, ATPAF1, IL27RA, GLYR1, CD248, HDAC1, PGM2L1, TRPM3, MYCBPAP, DUOX2, CCDC38, PRICKLE1, HIPK2, LRRC43, SGPL1,
IRF1, HCN3, PCCA, SHISAL2A, PRKAB1, PCDH12, SOCS3, ST3GAL4, MIOX, FIGLA, PHLDA2, ABCE1, CLTC, DNAJC14, PELP1, GPAT2, AKAP1, SLC49A4, MAGI2, VPS28, CAB39L, CRYBA2, TSPAN33, MYCBP, FNBP1L,
AP1S3, SOX21, NCEH1, COL4A1, BCS1L, MTSS1, ISCU, ZCCHC13, LTBP1, EGR3, DYM, SGSM2, TACO1, KCTD1, CDK5R2, ADAM15, TSSK3, MCC, CD55, RHOBTB1, TNFRSF1A, KCNA5, TSEN15, RRS1, KCNIP3,
VGLL3, RASGEF1A, IL17RD, KIRREL2, ZFHX3, TFDP2, IQCK, DHH, ACOT7, GTF2H3, IRF9, ADAMTS14, RGL3, SERAC1, ATF6, MAX, KLHDC7A, CORO2A, EPRS1, ADRA1A, MEIS3, EFCC1, JUP, STEAP1, KLC2,
ITPRID2, FCHO2, EIF4E, KPNB1, PDE5A, PARM1, ICAM1, CRAT, RIMBP2, RNF214, FLVCR2, SERPINE1, PTPN3, AGTPBP1, ARRB1, SMCR8, ANXA7, SPESP1, PYGO2, CREB3L1, SDHD, MYO1C, CADM1, KCNQ4, RCOR1,
PDLIM4, FEM1B, THBS3, PVR, LRRC4B, CHD9, MEAF6, PPP3CB, ARHGEF16, PDIA3, VILL, FBXL22, IFT122, CC2D1B, ECE2, CUX1, CIMAP1B, KATNAL1, NPHS2, ST6GAL1, BBS2, LMO4, KIF9, ANKRD6, GPR153,
HOXA1, KCTD17, PIGZ, SEC24A, STAM2, TRPC6, SHROOM3, RRP1B, GLT8D1, TMEM150A, RCAN1, PTPRG, MST1R, DLX1, GLUL, PAIP1, CRYAB, KLF3, SPRY4, SHOC2, NIN, SNX18, S1PR2, TRPC3, GPHN,
COL16A1, OGFOD2, MBD1, VCPIP1, ELK4, SCUBE1, KLHL40, PRKAB2, ATG10, ADNP, SCN5A, RETREG2, FXYD5, RAP1GAP2, KIF23, DCAF10, TDRD12, TSKU, XTBD1, TRIM9, RRBP1, CPM, DAZL, UBE2Z, LHFPL4,
NPNT, FGF3, FZD9, LHX1, MYRIP, MIPEP, MERTK, SPCS1, TGM1, PCLO, PRPF3, ANAPC10, LYPD6, ELOVL7, FAM78A, PSMD3, LSM7, ARHGEF19, GDPD1, ABCG4, ATP6V0D1, DHX34, PNMA1, SKOR1, STAC2,
PTPA, PDE4DIP, RCBTB1, CFAP263, PLPBP, MIR128-2, SHANK2, TSC22D4, CUTC, ADAMTS1, HDAC7, THAP4, COL23A1, BCL7C, LRP3, EPB41L4A, CRMP1, NFIL3, YPEL5, NPEPL1, CLDN19, CD63, KPNA6, SUPT3H, AMD1,
DNMT3B, FADS2, FGD6, MOB4, C2CD4C, SRRM4, TBKBP1, UBE2D1, MPPED2, FAHD1, SMAD1, ARFIP1, PRDM1, NOTCH2, TUBG1, ITGB1BP1, NAT9, RGS8, TBC1D12, CD164, ADD1, INTS3, CHEK2, SCRN1, LETM2,
RAB34, ENO4, FBXO10, AMZ2, PDE9A, SGPP2, TCERG1L, AGAP1, ECI1, FGF4, RC3H1, CDKL1, TFG, OTUD3, HDC, FOXH1, CAMK2D, SETD2, PLEC, GALNT16, GLT1D1, ESCO1, AP3S2, HIPK3, TMEM167B,
CALM2, DBNL, GRID2IP, CHRNB2, MIB2, YKT6, PRDM4, HIVEP2, MALL, ZFP28, LIMK2, ATP6V0E1, ERBB3, MGLL, GNAS, SPICE1, GJC1, TBC1D5, DAP3, GSDMD, USP43, NUDCD1, XKR4, DIO3, PAK6,
LGR6, THPO, CCDC157, ANP32A, GAK, PANX1, MAN2B2, AMOTL2, TECPR2, IKZF4, FAM167A, POLR3GL, DTWD1, SLC43A1, SMO, MFSD11, RALGAPB, CPOX, GSE1, NCOA5, PIEZO1, FMNL2, SLC29A2, NUMA1, HIGD2A,
KLF5, FKBP6, HSPB8, CCDC134, PUS7, TMEM52, PRMT8, ESRP2, FAM163B, NRBP1, GNG4, PKP1, DEPDC1B, CBLN3, RAD18, NXNL1, BUB1B, AXL, ELMO2, STX18, PXK, HAND1, ARHGAP1, MMP2, DLX2,
PPARGC1B, TOP1MT, HDAC10, ZFP36, DOP1A, LMO2, DYNLL2, RWDD1, AHDC1, PTGIR, MIR762, REXO4, PLCL1, JAG2, MBD4, TIMM8B, SLC8A2, HTT, NFIX, ACO1, TAP1, DHX35, ELOVL6, ARSI, CHST3,
ZFYVE1, USP31, GAR1, AZIN1, NANS, RAX, RNF186, INTS4, SLC75A1, MBP, DBNDD2, CHAF1B, ADCK2, PPP1R16B, FRMPD1, PNMA8B, EAPP, SLITRK5, KLHL14, SULT4A1, CUX2, SLC35G2, DTNBP1, AMPH, PLA2G15,
ASPNAT, ARHGAP12, DENND6B, KBTBD7, STRA8, STK33, LAMC3, LTA4H, ESYT2, SLC38A6, KLHL23, CCDC92, EIF3G, LRWD1, JUN, CAMK1D, DLEC1, TMX2, AK3, PHACTR4, MINK1, IGFBP6, GEMIN2, STX12, KIF21A,
CYGB, FHL3, AMD1P2, CLIP1, GET1, INTS1, CAVIN3, HAPLN4, DCAF13, CD160, WDR90, LRRC20, MIXL1, TIMP2, KCNIP2, RREB1, ARSA, CYTH3, SIPA1L1, ABCC9, HEYL, PSMA5, TAFA4, H6PD, DBN1,
PDZD8, FBXO44, PFKFB3, PTTG1, NVL, EGR4, SMAD6, BOP1, SYT13, MEX3B, SMAD9, FBXO2, PRKCZ, YPEL2, DNAJC25, S100A6, SERGEF, LMNA, PACC1, TMIE, KCNG1, G0S2, LHX5, PTPRJ, NXN,
HHAT, MIR26B, PPP1R12B, SDAD1, GPR146, IFT25, GSTK1, TMEM119, ENC1, TMEM233, PLTP, OSR2, PRODH, BRI3, SPACA1, ADGRA2, CERS6, PMS2, FST, MBLAC2, SSH2, CNTNAP2, RRP1, SLC25A31, COL5A1,
IFFO2, BLMH, PRICKLE2, NOL8, TPRN, PPP1R3C, COL7A1, GUK1, XPOT, ALK, BRMS1L, SCN8A, HPS3, SLC35D1, ATXN7L2, KHNYN, DNAJC16, SMOX, PLEKHG4, PAICS, GCAT, PHETA1, SIDT2, SRXN1, AP3B2,
RARA, TXNDC11, KIFC3, STX11, OSBPL1A, XYLB, FNDC3B, PFN3, ACER3, PLXND1, CYP26C1, ALS2CL, MAN1B1, SLC12A9, NUDT19, PACS1, PLEKHH1, HTRA4, FAM178B, OPHN1, RHEBL1, GAB1, LRRC3, ANKLE1, TMUB1,
IPMK, PIK3C2B, RNF182, MACROH2A2, TSPYL1, VAMP4, SAFB2, KRT75, CROCC, CD47, RBM45, MRPL4, CDCP1, LATS2, COL4A2, KLHL21, PLEKHF1, ATP1A1, STAT1, RIN1, RGS20, BLOC1S5, SNX8, PAXBP1, LNPEP,
R3HDML, TFEB, MYL6B, SOCS2, RASAL2, CBX4, MESP2, CFDP1, PPME1, PRDX1, RBAK, DENND2A, P2RX4, LRRC42, THRAP3, TMEM229B, CRHBP, TMOD3, COA4, DUSP18, STX16, CELSR2, TPP2, ZC3H7A, INA,
ANLN, GAA, CHN2, KCNJ4, MITF, ZIC2, SYT14, NOXA1, SEC61A2, HUS1, PRIMA1, LRPPRC, RANBP17, PURA, RPH3A, ETHE1, LACTB, HSF1, DISP2, ASIC4, CDH22, PSIP1, PYGL, GPR160, WSCD1,
GALT, FAM81A, SNTB1, PPRC1, IFRD2, LRRC8C, PHAX, SDCCAG8, NKAIN3, ATR, TLR5, EVA1B, MMP15, STOX1, PAQR7, NDRG3, ALKBH7, CD82, UQCRC1, TTC9C, AQP6, TBXT, EXD1, ZNRF4, LBR,
JAK1, ADGRE5, LHX2, SHQ1, TUBA1A, PCMT1, DZIP1, CITED2, TAF6L, FAM43A, NAB2, PRR5, RNF180, ACAP3, RCHY1, ATP13A2, GTF2H5, NFATC2, TULP1, SLC6A7, SYCP1, HERPUD2, GJB4, PI4KA, RHOQ,
SAPCD1, TMOD2, ANKHD1, LINGO3, VAMP8, MIA2, GRAMD1B, LRRC56, CNTNAP1, SLC66A1, AQP2, USP18, TMPRSS2, ALDH7A1, CACNA1A, NAPRT, GRM4, KREMEN2, RAB37, DIXDC1, CENPF, LIPT2, KCNQ2, MAB21L2, NR2C2,
MIR449C, TAOK1, ADGRL1, KLC1, PDE1B, TPM1, BCAN, CD302, SSBP2, NT5C2, CCDC57, PHF23, SDC4, HRAS, ANKRD28, MICU1, TSFM, RTKN, GDF10, ACTR3B, NOVA2, GIT2, GGACT, VPS72, CHST11,
ULK2, NHERF1, SEMA7A, TTLL5, VANGL1, ENY2, SLC35F3, POLR1D, CXXC5, TRIP4, CORO1C, ADPRS, BMP7, IL17RC, FGR, TMEM42, SMARCA2, AACS, SPEG, ST3GAL6, TMEM9B, HACD3, EIF2B2, LYPD6B, ALDOA,
CCPG1, TUBGCP4, SORCS2, DENND2B, ANKRD13B, CYP2S1, RHO, FBXL15, MAPRE3, PCDHAC1, NUP85, ZCCHC7, UBE2QL1, PIGP, MTX1, TUT7, CPEB3, TIRAP, POLK, RIOK1, GPR135, RAP1GAP, AK1, ICOSLG, CUL7,
TUBGCP3, PPP1R9B, NHLRC3, TBR1, PRLHR, DLGAP4, SETDB2, FBLN2, EPS15L1, JPH4, GLP1R, FOSB, PRELID3A, BLVRA, RIPPLY3, SLC6A17, HR, CUL3, COL18A1, DLAT, ITPRIPL2, ITGB3, LDB1, MATN4, GLI3,
FADS6, HCN4, ACTN2, SIRT6, PPFIA1, EYA4, PDE8A, MAPK4, CSRP1, TMEM125, PDIK1L, PTTG1IP, RALB, CDK20, LARP6, RAB3GAP2, CFAP44, BCL11A, SLC26A5, PTDSS2, MPZL1, CENPP, CLVS1, NOC4L, THOC6,
UBE2R2, PIWIL1, CARTPT, MYO1B, FHDC1, EPHA1, SHANK3, KCNK1, DUSP15, NEFM, RTN4, CDCA7L, HOXC13, VTI1B, ATAD2, SAFB, CNP, FBXL3, FLAD1, SYNE2, OGFR, MED26, FANCD2, RND2, MFN1,
NMT2, RAMP1, GPD2, GP1BB, PRSS38, IRF2, EHD2, FLII, SVOP, ZSCAN29, NKD2, EMC3, KIF12, SKAP2, HMGCLL1, CHST10, SLC38A12, DENND1A, DEGS1, RAB5A, FOSL2, TINAGL1, NRG2, UBN1, GPRC5C,
LGI3, FABP3, RUNX1T1, ANKRD9, ECE1, NTSR1, PXYLP1, LNPK, CCDC126, ABCF1, DNA2, OAT, PGF, BRF1, NME1, GPC6, ACVR1C, KCNE3, HYI, SSH1, SPRYD3, BCAM, FAM53A, ATRNL1, RO60,
KLHL18, CDCA5, TMF1, WT1, PHACTR3, PKP3, MRPL2, TRIP6, NEK2, SLC38A10, RNF39, TMC5, DDX21, EFNB3, CNNM4, ZMIZ1, CHST14, STK38, TUBA8, EXD2, EXOC2, WDR47, PA2G4, GDF15, HSCB,
WIPF2, SDC3, SNX17, GJB3, DFFB, NCDN, EVC, MAGI1, TMTC1, FLNC, SUPT16H, ZDHHC2, ASPHD2, CISD1, DHRS7B, ZFYVE28, MAML3, TMEM127, MAPK9, SSBP3, ATP2A3, CDKL2, NKX2-1, DEDD2, SOWAHC,
TTC21A, HNRNPUL2, CERT1, DLEU2, TMEM25, FOXP4, DRGX, BAG5, DOCK9, TNXB, UBA5, TRAPPC9, SMAD7, RHOV, DNAAF19, GNL2, SAMD4A, CDKN2A, TSGA10, KCNV2, PARN, MLLT11, APBB3, TALDO1, QPCT,
IRAK3, NAGS, CLK3, BANP, MIR7-2, INSR, XKR7, PDZRN3, BBS5, EPHA2, BCL2L11, SLCO5A1, HELQ, CCNO, OGA, IPO4, PIK3R1, CLCN2, MEIS2, ZMYND12, PBK, TMEM121B, TBC1D9, LRP1, KCNT1,
ODAD4, SLC12A6, NLGN2, KLHL5, AUP1, CALM1, CHERP, SRSF2, PSMG2, CPSF3, GTF3C4, PODN, ACSL3, DRD4, EIF2B3, AJUBA, CAMK2N1, TMCC3, RNF187, ARHGEF5, ELP1, HOXA3, BOLL, SUGCT, HNRNPK,
SLC4A11, SEMA6A, KCTD11, TXNRD2, WSCD2, ARHGEF7, LHCGR, RRAGC, MKS1, THAP6, GSTM4, SMC4, SH3RF3, CEP76, RMI1, CAVIN1, ETFDH, NECAB1, ETFRF1, HNRNPF, TMEM147, TFB2M, DDAH2, HIVEP1, RNF185,
RETSAT, MAFA, NF1, PHLDB3, STAT3, HORMAD1, HTRA2, POFUT4, NOTCH4, BIN1, ARHGAP31, UNC5A, CCNK, HSPB9, CYP2U1, CNNM3, MRPS15, TPPP, RIPK3, N4BP1, ZBTB25, AQP3, EFTUD2, LNX2, MRPL12,
ISLR2, CATSPER2, ANXA2, THOC1, ZFPL1, KDELR3, TNFAIP8, NAXE, SNAP29, RYR2, SEH1L, CNNM1, FAAH, FYTTD1, BHLHE40, HTR1F, STK24, MLST8, LRFN4, CENPU, EPB41L1, FLT1, SPHK2, UBR2, FOSL1,
TUG1, MYADML2, KAZALD1, ABHD15, SOX8, LOXL2, ZBTB1, SETD3, ANXA11, POFUT3, MXI1, NYNRIN, ATP10D, RUNDC3B, CBFA2T3, AMN, MECR, MPP2, VEZT, GCNT2, ATXN2, SEMA5B, WDR41, SLC7A10, LRRFIP1,
PRDM6, TMEM175, SLC12A5, PRPF38A, AAGAB, MED19, NRCAM, TMEM179, C2CD2, MDK, PLEKHG3, SCAMP1, NUP54, NUTF2, KCNB1, TIMM9, PTPN14, ITPKA, MRPL57, ERCC5, SLC26A6, ZFP90, NKAIN4, FGFR1, NOCT,
UCHL5, ORAI1, USP12, LYPD3, HECTD3, NHLRC1, RASA2, PEX13, NOLC1, GALNT6, EFHD2, RPA1, FITM2, MORN1, STK39, GSR, HM13, GALNT17, PLXNB2, FOXJ3, SYT7, RPP25, CECR2, P3H3, SLC35F2,
CARF, ERC1, MEX3A, ZFAND3, SPSB1, GORASP1, E2F7, RAB33B, SLC25A16, LEP, LUZP1, C2CD3, XRN1, GARIN5A, KCNQ3, PHF19, MEF2D, AGO1, ADAM19, SIRT3, UGDH, CBX8, LPIN1, ARG2, CDIPT,
TRERF1, UBN2, MED23, ANO2, PPM1N, NID2, EIF2B4, GABRB3, NAGK, ZDHHC21, METTL1, NEUROG1, TESK1, PDIA5, NR5A2, KAT14, GMPR2, CASTOR1, NDN, DMRT3, FAIM, SPRY1, NEFH, CNEP1R1, RARG,
ABTB1, JTB, GPR35, KLF10, HAGH, SOX2, GSAP, RHOT1, ZBTB7B, SMARCD3, BHLHA9, DUSP7, MRPS23, CPZ, DONSON, RPTOR, ETV6, DNAJC6, RNMT, PPP1R3E, IL1R1, BAZ2A, NAAA, SET, CIAO1,
NPW, ESF1, YWHAG, RIMKLB, URGCP, GPR19, CPSF4L, TACR2, ADO, DPH1, ODAD1, PCSK7, DNAI7, SPINT1, HSPA12B, TBCD, KLRG2, KLHL42, FASTKD1, PROX1, NINJ1, DUS2, GRIK5, NRM, CPSF1,
CDC7, SMARCE1, CTF1, GMCL1, KCNN2, RASGRP2, SSNA1, GNB1L, THY1, CDC42SE1, SRD5A3, YARS1, KLHDC7B, ACP5, SEMA4C, RUSC2, DAB2IP, ESPN, PEDS1, PLEKHA1, FAM181B, VARS1, ASB8, RELA, GFRA2,
COCH, DDX31, TRMT5, POPDC1, ANXA4, CALCOCO1, TPD52, ELMOD3, CERS5, KDM6B, CBLL1, TTC3, GALNT2, MTHFD1, ENTREP3, SMYD4, ABL1, AIMP2, NSMCE4A, UEVLD, PRMT7, RNF38, ASAH1, LAT, GNPDA1,
CRTC3, OTUD4, VWA2, ADAM10, SLC45A3, KCNH1, FFAR4, SCG3, FBXL16, PITX3, KIRREL1, MTUS1, SNHG11, EXOC6B, NOP16, SLC30A3, CACNG2, UST, NR4A3, MAF1, SLC9A1, PPM1H, CALR3, DCAF6, WDR12,
TBC1D14, CD24, MARVELD2, EFNA1, PNMT, MCPH1, NFAT5, GPR6, SPATA13, ERBB2, ASIC3, CCDC142, BBIP1, BMF, TGFB1, AFF4, SYNPO, GDI2, KRT18, DAB1, RBM6, PTPRU, RNF8, FAM20B, PSMB9,
ANKRD12, SMYD5, ARL8A, SETD7, LAMB2, SGSM3, BMP1, KRAS, PIGB, RER1, SLC25A32, RANBP3L, RETREG3, ATL2, ODF2, LPIN2, GSS, RAB36, LRP12, FYRD1, LAD1, ACTL7B, MADD, B3GNT7, FRAT1,
PUSL1, TGFB1I1, GNAI3, PPFIBP1, TREX1, CAPN2, PPP2CB, CAGE1, IRX3, ATIC, CNRIP1, MAN1C1, TEAD4, CRIP2, LZTS2, MAFF, WDR4, RETREG1, ATG5, GRIK2, HNRNPLL, MRPS18C, TONSL, CAD, PDGFRA,
SHISA5, PHLDB1, CAST, SLC27A2, CENPS, HTR5A, PREP, ZC2HC1C, TRPM4, ETNK2, THADA, REEP1, RBM42, DDN, SLC60A1, SIK3, EFNA2, NRGN, CHPF2, RPUSD2, TUT4, SDC1, CCDC91, RGL2, ACVR2B,
PIM3, LMNB1, PKLR, KDM5B, RAC3, RAI1, ESYT1, SMAD4, FBLIM1, CPAP, MRPS31, SLC18A2, PIGC, CLDN3, PPCS, RUSC1, PIK3CD, SLC44A2, SLC30A1, TUBB2B, ATF7IP, GSC2, DNMT3A, TTC7A, PARVB,
NOTCH1, EMID1, PTPN13, MDFI, HPS6, PSMB11, USP22, IQCH, MOV10L1, EDNRB, GAS2L1, EEFSEC, KHK, DDX28, LSM10, CCT7, FFAR3, PCSK9, ANKS1B, SNAPC4, RBPJL, TBXA2R, TM9SF2, STMN3, SFI1,
GKAP1, MIGA2, ST3GAL5, SLC35C1, MCUR1, SYF2, VAT1, HCK, OSTM1, OTUD1, MAP3K6, SOD2, FUT4, PDGFB, PLPP6, TGIF2, CNTRL, GPATCH11, AHNAK, POFUT2, VAPA, ADRA1D, KLF14, PUS10, TSPAN9,
CCBE1, PTPN9, TMEM132A, RRAS2, KCNT2, TPD52L2, PSMB8, EIF2B1, DPEP3, TBL2, SHARPIN, S100PBP, SUCLA2, ANXA5, ESR2, SH3BP5, ALKBH2, UBE2T, MME, SMURF2, YIF1A, LRRN4, SBF2, ENDOG, RALGPS2,
FOXR1, IQSEC3, TEX12, TSC22D1, WDR45B, NPPB, UBAC1, NECAP2, HOXD11, TAL2, SYCE1, PCDH1, SLC30A10, BRDT, PTPRB, TRIM25, PLXNB1, PIP4K2C, KCNMA1, DSTYK, RNF2, HSPB2, WFDC2, HMX3, SRP9,
SUFU, GJB2, CDAN1, TEF, CINP, EXT2, CCN2, PPP1R1B, OPLAH, ANK2, NGB, GOLGA7B, DDX51, ZMYND19, KIF17, MAPRE2, PSAP, H1-10, AAAS, RSAD1, SLC6A9, RRM1, RNF149, CNST, ORC1,
SLC22A4, STK25, CACNB4, SLC35A4, CHGB, EXOSC4, MAFB, COX15, ACAD11, PHYH, ABCA3, CAPN1, CDK11B, GRK3, APBB1, FAM89A, ESCO2, HTR1B, GNE, CHST2, WDR54, NES, ANAPC2, RAPGEF3, BDNF,
KLHL36, HEATR5B, CDKN2B, TCAP, TBK1, POLR3G, AMDHD1, SCO2, B4GALT3, PLVAP, TMCC1, EEF2K, TECPR1, ANO6, CRTAC1, SERPINH1, PLPP7, OSBPL2, TRMT61A, HCFC1R1, B3GAT2, LRRC8D, COX6A2
